Organism: Homo sapiens
Source: Harmonizome dataset GAD Gene-Disease Associations
Set type: disease
Association: gene-disease associations curated from genetic association studies
Measurement: genetic association by data aggregation from genome-wide association and other genetic association studies

Genes (8):
ADAM19, HROB, IBSP, LRP4, MARK3, SOST, SP7, TNFRSF11A

Gene list: fractures, bone; wounds and injuries
disease cluster belonging to disease group metabolic (Genetic Association Database)
